Organism: Homo sapiens
Source: ChEA3, ARCHS4 co-expression library
Content: the 300 genes whose expression follows the factor's most closely across public RNA-seq samples

Co-expressed genes (300):
TTC3, PFN1, ARFGEF3, TUBA1A, OAZ1, AKAP9, WSB1, SLC30A8, BAZ2B, ABI2, FSIP2, RUFY3, GTF2I, WDR1, SNRPB, EIF5A, MARCHF6, RPAP2, TCAF1, SCG5, KIAA1328, FZD3, SCG3, FNBP1L, INTU,
MSI2, ADRM1, CPE, SFT2D2, ZNF587, TRIM2, CAPZB, ADAMTSL3, MAP2, GCG, NOVA1, PCSK2, TUBB2B, AGO3, FAM227A, MAGED4B, TAGLN2, ELL2P2, TPM3, TM4SF4, SMIM14, FRK, CHGB, PAX6, CYBA,
MYL12A, SCGN, MIPOL1, PIK3R3, EFHC1, DPYSL5, CRMP1, CEP126, ZBTB37, TNRC6B, KIF21A, CHD9, ODF2L, ZNF445, TWF2, AFDN, MAGED1, PAK3, TTR, NEDD4, ATP9A, ZNF562, NREP, SSBP2, PPP1R9A,
DZIP3, SCG2, TUSC3, NBEA, NEUROD1, CHST9, TULP4, RHOG, TP53BP1, TNKS, ZNF891, ELAPOR1, MAPK10, CBFA2T2, KIDINS220, GSTA4, MAGI2, ASTN2, EFHD2, NOL4, PCBP1, PRELID1, VASP, GOLGB1, CXXC4,
MPV17L, EMP3, AP2S1, ZNF793, UBN2, REV3L, TCTN1, SLC4A8, SOX11, BLOC1S6, N4BP2L2, S100A11, MYEF2, ZYX, PCDHA4, ZNF91, ELAVL4, MAP6, SCARB2, BEX1, GK5, ORC4, DACH1, ST18, CDH2,
GRK6, GTF2IRD2, ATAT1, GSTO1, ZNF704, POLR2J3, ERO1B, PPP1CA, MAGED4, ARPC1B, TMEM212, PAM, MAP1B, MAP3K13, PPP4C, POGZ, EIF3G, CNN2, IRGQ, SLC38A4, MBD5, ABCA5, ZNF292, ZNF264, WDPCP,
MYO6, RBFOX2, PFN2, RAB35, SLC7A2, ZNF785, PHB1, CHD7, TUBB3, RAB3B, DRAP1, MSN, MRPL12, CSRNP3, BTF3, INA, MPDZ, FAM228B, CFAP69, DOCK7, A1CF, KMT2C, PTPRN2, AURKAIP1, CSK,
RPL29, TGFB1, CNKSR3, ZNF37BP, CACNA1D, YPEL5P1, ZNF713, ABAT, PTPN3, CLIC1, BPTF, PEAK1, RNF167, GPSM3, MEIS2, RAB5C, NME2, LAPTM5, RAB1B, ARID1B, CBX5, ISL1, ZNF37A, MCM5, TOX3,
ERBB3, GET3, TUBB6, TALDO1, CADM1, RAC2, EHD1, ASXL3, ZNF608, CCDC122, PPP1R18, STEAP2, FAM221A, SYNJ2BP, TK1, CD53, PTK2, TBC1D8B, DCDC1, SZRD1, KIAA1549, NCAM1, SACK1F, C1QBP, IFRD2,
ZSCAN30, SLC35E3, CYP3A5, KMT2A, ZFHX4, LPP, KIF1B, TUT4, CICP3, PA2G4, NF1, LRP11, SPAG16, RBM5, MLLT11, RALGAPA1, ARX, CLASP2, BMS1P1, SLC27A5, ZNF431, TMEM45A, PRR13, SRM, TSPO,
DDX39A, SULT1B1, ATP9B, ARPC4, PLCXD3, RBM42, GATAD1, CFAP54, FARP1, ARSD, CFL1, ZBTB8A, ZBTB20, CCDC125, EPM2AIP1, SAR1B, KCNJ6, ELF4, PRDX1, ROBO1, ZNF605, LNPK, ASB3, TIGD1, TIA1,
SLC35E2B, RIN2, MGAT1, SDK1, HCLS1, SPATA6L, ZNF382, VPS13B, CNTN4, HOOK3, PPIF, LRIG2, CCT5, IFT81, NOP10, ARPIN, ZNF506, RPS2P5, ZNF532, GFOD2, OSTF1, SVOP, DCC, UNC80, FBXL20

Transcription factor: ZKSCAN1 (zinc finger with KRAB and SCAN domains 1)
